Organism: Homo sapiens
Source: GeneSigDB
Tissue: Stem Cell
Study organism: Human
Platform: Custom cDNA Array
Source paper: PMID 17616640, Table31

Genes (54):
ALCAM, ALOX12B, AREG, BLM, BMI1, BMP6, CD99, CDC25B, CDC42SE2, CDCA7, CEBPA, CHEK2, CLEC11A, CYBB, DLK1, DNMT3A, DSCC1, EID1, EVL, FBXL5, FOXO1, GAS2, GOLGA8A, GP1BB, HLF,
ID1, IFITM1, KIF2C, KLHL20, MEF2C, MTPN, MYC, NHERF1, PLEKHA6, POLE2, RBM27, RPS21, SIL1, SLC25A4, ST13, TAF5, TAF7, TGFB1, TIE1, TMED9, TNFAIP8, TOM1L1, TOPBP1, TP53BP1, TST,
WASF3, WHR1, ZEB1, ZNF366

Signature: StemCell_Nilsson07_55genes
Table 3. Differentially expressed genes in 5q? versus normal CD34+CD38?Thy-1+ cells Selected list of genes up- or down-regulated in 5q? (n=4) CD34+CD38?Thy-1+ candidate HSCs when compared with normal (n=5) CD34+CD38?Thy-1+ cells (for complete list see Table S3). TF indicates transcription factor; and CML  chronic myelogenous leukemia. * Microarray-based expression validated by Q-PCR
